Organism: Homo sapiens
Source: miEAA, miRWalk GO mature

microRNAs (30):
hsa-miR-26b-5p hsa-miR-18a-3p hsa-miR-148b-3p hsa-miR-375-3p hsa-miR-1-3p hsa-miR-296-3p hsa-miR-21-5p hsa-miR-335-5p hsa-miR-324-5p hsa-miR-133a-3p hsa-miR-30e-5p hsa-miR-192-5p hsa-miR-142-3p hsa-let-7e-5p hsa-miR-19b-3p hsa-miR-328-3p hsa-miR-124-3p hsa-miR-130b-3p hsa-miR-9-5p hsa-miR-30c-5p hsa-miR-30b-5p hsa-miR-34a-5p hsa-miR-320b hsa-miR-23a-3p hsa-miR-92a-3p
hsa-miR-877-5p hsa-miR-615-3p hsa-miR-215-5p hsa-let-7b-5p hsa-miR-99a-5p

microRNA set: GO0030017 sarcomere
